inner dynein arm assembly
Danio rerio, Gene Ontology annotations

The aggregation, arrangement and bonding together of a set of components to form an axonemal dynein inner arm, an inner arm structure present on the outer doublet microtubules of ciliary and flagellar axonemes.

Identifier: GO:0036159
Synonyms: IDA assembly
Parent terms: is a axonemal dynein complex assembly
Aspect: biological process
Evidence codes: IBA biological aspect of ancestor; IEA electronic annotation; IMP mutant phenotype; ISS sequence or structural similarity

Genes annotated directly (6):
- ccdc39 (coiled-coil domain 39 molecular ruler complex subunit): involved in, IEA; IBA
- dnah12 (dynein, axonemal, heavy chain 12): involved in, IEA
- dnah3 (dynein axonemal heavy chain 3): involved in, IEA
- dnah7 (dynein, axonemal, heavy chain 7): involved in, IEA
- odad3 (outer dynein arm docking complex subunit 3): acts upstream of or within, IMP PMID:24067530
- zmynd10 (zinc finger, MYND-type containing 10): involved in, ISS; IBA
